SNU-C1
Homo sapiens, Harmonizome dataset GDSC Cell Line Gene Expression Profiles

disease: adenocarcinoma colon primary) (Cell Line Ontology, CLO_0009103)

Set type: cell line
Association: gene-cell line associations by differential expression of gene across cell lines
Measurement: gene expression by microarray

High expression (303):
SLC11A2, RNF170, FABP1, PCSK7, CALML4, HSD11B2, PDHX, MUC3B, NTRK2, CRYL1, SLC6A4, PIGZ, IL22RA1, ARHGDIG, MYO1D, SLC17A4, POR, TSEN2, GGH, ATP10B, PLCE1, ACSL5, FBXL6, CDHR5, NAT2,
ROCK2, IKBKB, EPB41L4B, ARFGEF1, SLC1A2, GIPC2, RNF186, SLC26A3, REN, SLC44A4, POF1B, WNT11, CYP4F12, ALDH18A1, TSPAN6, TMCC1, ACOT11, GPA33, NXPE4, DIAPH2, PPP1R14D, SGK2, NEK3, CYP4F2, CLDN15,
PDIA2, SULT2B1, ANKH, NAT8, TGM3, KCNQ1, GLYR1, CEACAM7, CDX2, HECTD3, MTRF1, SRI, TDP2, ACAA1, PTK6, NAT8B, PLEKHG6, UPK3A, NR1I2, MYO1A, XPNPEP2, CA3, TMPRSS2, ETHE1, PARP4,
SACK1E, PDXK, USP3, TMPRSS4, DENND4C, GNE, UCHL3, SDHAP1, DKK4, COX5A, TMEM62, ZHX3, UFM1, MUC13, HMGCS2, LGALS4, ZG16, PEX1, TFF3, DHRS12, PIP5K1B, AOAH, ACOT13, CEACAM5, EFCAB14,
CAB39L, LSM1, SLC22A3, SLC6A8, SELENBP1, SRD5A1, LRP4, MPP1, USP12, ERCC5, RAB22A, TFF2, SPG11, PLS1, EPS8L3, FNTA, ACE2, MLXIPL, FMO5, GORASP1, SLC3A1, SORL1, NHERF4, PRSS3, RNF113A,
DPEP1, SLC25A20, PCK1, C5, ALAD, DCUN1D2, CRCP, SLC35D2, CDH17, MEP1A, CNKSR1, KRT20, GPSM2, PRKAB1, ENTPD5, CAPN15, OSBPL2, DNAJC15, CADPS, SCD, ABCG1, FER1L4, ZKSCAN1, ABCA2, HAAO,
DNM2, MAPK3, BTNL3, ALG5, CD44, DDX27, ADCY6, KPNA3, SDHA, RASSF7, LY6G6D, BCL2L14, TRIM31, GABRE, PDCD6IP, SCGB2A1, NKRF, OCRL, SPATA2, RALGAPB, GUCY2C, SLC35A3, CFTR, ACF, PEX7,
ADRA2A, PLAC1, TSPAN3, MICU2, SPHK2, PCCA, CDX1, TRAPPC10, STK38, USH1C, TM9SF3, FXYD1, CYP51A1, HSDL2, CEACAM1, GDPD3, MIPEP, IHH, MEGF6, PFKL, ASL, CSTF2, ETFA, AKAP11, PCSK6,
IL20RA, VAPB, SEMA4G, ITGB1BP1, SUCLG2, EFNA3, FUT3, COL17A1, BECN1, PNPO, CACNA1D, STXBP3, FDX1, DCAF8, MED4, SUCLA2, PPP1R3D, BLCAP, CD164, CDHR2, EGLN3, FAM3A, SLC20A2, ZGPAT, SLCO2B1,
VDR, RNF128, ALDH2, CDK8, PLPBP, FAM13A, RNASE1, KRTAP5-8, CBLC, UTP14A, MINDY1, RNF6, FPR3, TRIP4, STAP2, BCKDHB, TSPAN8, SERINC5, APPL2, B3GNT3, GPR35, SH3YL1, CORO2A, TM9SF2, HEPH,
SMPDL3A, SULT1B1, DNM3, BDH1, HECA, ANO10, ACY1, TNNC1, ATP7B, SLC52A2, ERN2, H2AJ, VIL1, SAP18, IDH3G, CPT2, TMBIM1, AMACR, GTF2IRD1, TDO2, ESRRA, CLK3, NDUFA1, LRRC31, NDRG1,
NUDT2, MSX2, PPARG, TNFRSF1B, LGALS14, ETS2, RGCC, PRR15L, GPX2, RNF43, MYCBP, SEMA5A, RAB6B, HNF4A, GLCE, MYH14, GMDS, ASB13, ARHGAP26, HDHD3, ADD3, TRIM24, SLC35H1, MYO15B, CHMP2B,
RPA4, PLXNB1, SCYL3

Low expression (346):
SOAT1, ATG12, AP3S1, TMED7, APC, NEK1, NFIC, MRM2, CBX5, MAGEF1, USP13, ADA, BTN3A3, RAD51C, APPL1, TFAM, ZNF222, TMEM121, RBBP5, GYPE, MKRN3, TUBB, CSGALNACT2, NCOA1, CHRNB1,
ACTA2, FOLR1, SATL1, HUWE1, DUT, SLC5A2, ZDHHC17, COMMD10, MYBL1, IFIT5, FCGR3B, CREB5, ZFP37, FEM1C, HIF1A, CYBRD1, KIF5A, NUCKS1, MTHFD2L, POMT2, SEC61A2, APH1B, SEMA4C, ZNF45, UBXN7,
DNAAF5, SERPINB10, CHIC2, IFIT1, GPC6, NUDT1, HSF2BP, IPO9, SLC22A6, SRP19, GABPB1-IT1, SUPT4H1, FCGR1A, MT1H, CDC27, HOXD3, SFRP5, SCRN1, COL1A1, PDGFRL, MT1F, DBN1, TNFSF9, PDE11A, DCP2,
ECI2, EPB41L5, RSF1, DRC9, TAF15, HDGFL3, GUCY1A2, CARD8, GNB5, FAABTP, USP27X, MAD1L1, FADS2, CD1A, PRPS1, RDX, LCAT, KCNAB1, EMP3, TRIM37, PJA2, ITGA4, SNAPC1, NRL, BRSK2,
MTMR9, AMH, PPAT, ZEB1, PHACTR4, MT2A, TMEM131L, BGLAP, TMEFF1, ZNF419, CCDC88A, FLG, CEP170, LIPA, MT1E, DENND5A, ZFX, H4C13, CEP135, GAD2, PRR3, ADPRH, RHOH, ZXDB, BAHCC1,
TPH1, APOOL, DDX43, MTCL1, NPPC, AGO3, TUT4, RFX7, DOCK3, RNF144A, RABEP1, PALS1, NPFF, RHOBTB1, GABBR1, MACROH2A2, GPRC5D, P3H1, VAPA, RAB14, AKAP12, MT1G, SNAP91, PLN, PRO2964,
CSF1, SLC26A4, RASA3, FER, CDK4, DGCR6L, KRABD4, TUSC3, BNIP3, FZD2, FOXD3, UBE2L6, PKD2, KCNJ3, PDE6B, SAXO6, SNRPE, FUT9, ADCYAP1R1, EXTL2, MFGE8, ZNF239, MEIS1, SOX17, SACS,
RRAD, PCDH9, BANF1, PRAF2, AOC3, ANK2, GPX1, MAGOH, TSPAN9, PCYT1B, HIP1, TBXAS1, DRC3, KPNA5, HMGN3, NONO, COPS8, LZTS1, ZSCAN26, TRIM23, ROBO1, RFPL2, CTNNA2, MYL6B, ZNF304,
KITLG, TRANK1, NIPSNAP1, PMAIP1, FSD1, SCT, SLC22A1, PBOV1, OBSL1, GP1BA, LAT, RIF1, SNHG14, PALLD, SERPINA10, SERPINA2, BNIP2, BASP1, MYBPH, LOC440792, ADAM30, GLRA2, KCNQ4, FAM53C, ATM,
SNRNP27, ITGAL, SMURF2, CLASP1, ANXA5, SPAG6, GCG, HTR5A, PARP3, SHOX2, GSG1, SRPX, DLG4, TUBA1A, STARD3, ZMYM4, MT1X, ZNF155, GATB, GLT8D2, SH2B3, HS3ST3B1, ABI2, RAB29, KLF8,
PELI2, RFPL1, SIX1, LBP, PPP3CB, SLC23A2, CD93, ROR1, RECQL, RASSF9, RNF41, FSCN1, FANCL, GNG11, TAF1B, MARK4, KIF13A, RGS17, RAB8B, DKK3, PIAS2, MAP4K4, SLC22A7, DKFZP434A062, CDKAL1,
PGGT1B, SLCO1C1, H3-3B, SEPTIN6, USP14, IFT56, CUEDC2, CAMK1, SOD3, HNRNPK, MARCHF3, MSTN, APLP1, MLLT11, NFASC, ABHD8, KPNB1, CCL16, TSPAN4, TOP3A, GSC2, COMMD4, NPR1, CCDC81, MUC4,
POU3F3, TACR2, FANCI, ATP8B2, CCNT1, KIF20B, TAF7L, EIF5A, GNMT, FCHSD2, KLC2, CACNA1B, ARL4D, UBQLN2, AKT3, ZNF350, H1-5, BIRC7, QSER1, LUZP4, ATXN3L, RSRC1, RUFY3, TMOD3, NFYA,
CCP110, TNPO1, KDM4D, MEIS3P1, FBXL2, REC8, COPS2, CCDC15, GJA4, HEXIM1, SNX24, TBXT, MYBPC3, ZNF331, FRMD4A, AGPAT4, DTNB, MYO5A, HHEX, ALG12, KCTD13
